Gene set: notch4
Organism: Homo sapiens
Source: Harmonizome dataset GeneRIF Biological Term Annotations
Set type: biological term
Association: gene-biological term associations from literature-supported statements describing functions of genes
Measurement: association by literature curation
notch 4. This gene encodes a member of the Notch family. Members of this Type 1 transmembrane protein family share structural characteristics including an extracellular domain consisting of multiple epidermal growth factor-like (EGF) repeats, and an intracellular domain consisting of multiple, different domain types. Notch family members play a role in a variety of developmental processes by controlling cell fate decisions. The Notch signaling network is an evolutionarily conserved intercellular signaling pathway which regulates interactions between physically adjacent cells. In Drosophilia, notch interaction with its cell-bound ligands (delta, serrate) establishes an intercellular signaling pathway that plays a key role in development. Homologues of the notch-ligands have also been identified in human, but precise interactions between these ligands and the human notch homologues remain to be determined. This protein is cleaved in the trans-Golgi network, and presented on the cell surface as a heterodimer. This protein functions as a receptor for membrane bound ligands, and may play a role in vascular, renal and hepatic development. This gene may be associated with susceptibility to schizophrenia in a small portion of cases. An alternative splice variant has been described but its biological nature has not been determined. [provided by RefSeq, Jul 2008] (NCBI Entrez Gene Database, 4855)

Genes (14):
DLL4 EGFR ETV4 FKBPL ITGB1 KDR MIR302A NODAL NOTCH1 NOTCH2 NOTCH3 NOTCH4 PIN1 TNXB
